Organism: Schizosaccharomyces pombe
Source: Gene Ontology annotations
Aspect: molecular function
Evidence codes: IEA electronic annotation

Genes annotated directly (2):
- gas1 (1,3-beta-glucanosyltransferase Gas1): enables, IEA
- gas2 (1,3-beta-glucanosyltransferase Gas2): enables, IEA

Further genes annotated to more specific terms (2):
gas5 gas4

GO term: glucanosyltransferase activity
Catalysis of the splitting and linkage of glucan molecules, resulting in glucan chain elongation.
Identifier: GO:0042123
Parent terms: is a transferase activity
Child terms with annotated genes: 1,3-beta-glucanosyltransferase activity (4)
